Gene set: TE-4
Species: Homo sapiens
Database: Harmonizome dataset COSMIC Cell Line Gene Mutation Profiles
Description: A immortal human esophagus-derived cell line cell that has the characteristics: Human cell line derived from esophageal cancer. Highly differentiated squamous cell carcinoma.TKG0255(Deposited from Tohoku Univ.). (Cell Line Ontology, CLO_0051377)
Set type: cell line
Association: gene-cell line associations by mutation of gene in cell line
Measurement: gene mutation by data aggregation

Genes (1324):
SLC35D3, XRN1, KATNIP, SALL1, P2RY10, ADGRL3, EID1, ATP2B3, PRKCE, NKX6-2, NECTIN4, MEIS2, PCDHGA2, PSMD11, ASB3, FBXL18, LLGL2, SIRPB2, MS4A14, ACSF2, AVEN, VARS1, SOX8, DQX1, MTMR6,
SNED1, PPP4R3B, ZNF414, ZNF732, SLC12A1, CDH1, FAM184A, DMTN, FOXD2, PDXDC1, PAK5, LRRC4C, ZKSCAN2, CCDC77, TRIML2, FAM124B, KCNMA1, MDC1, ACSBG1, RNASE3, TLK1, PLA1A, C1QTNF12, ZNF605, PIKFYVE,
NTRK3, PER2, PGS1, SCRN3, FAM149B1, SI, CILK1, SPEM1, HTR5A, LHX8, SPP1, CARNS1, MAVS, SLC12A9, SLC4A11, CORO7, ACSL6, ITSN1, TP53BP2, IFNL3, RPS12P22, OR9K2, MPDZ, KIFAP3, OGDHL,
USH2A, HSD17B4, CREG2, NME8, KRT27, SENP7, NR2C1, FLT3, HDAC4, PKHD1L1, CHAT, STARD9, ALG3, FCGBP, KCNC3, GLG1, FGD6, SRRM4, CUBN, CELSR3, SPTA1, VPS35, CAPSL, TRPM2, KRT25,
CYP27C1, ZBTB22, FBN1, GPM6A, NCKAP5, CCNL2, LRP5, KCNJ2, TRIM49B, PTPRS, ALPI, KCNH3, FBXO30, ALDH1L1, COG8, KAT6B, RNF38, ANKRD30A, ATAD3A, KIF19, NINL, EFCAB3, RUNX2, KDM2B, CTIF,
FAHD2A, TLL2, ZNF341, ESF1, PTPRD, TEDDM1, AGAP2, TBX2, SCAMP3, SCARA5, GBP5, DNAH5, FGF21, CETN1, SHBG, ZNRF3, AKTIP, EPS8, CASP8AP2, ZMYM1, CPT1A, DAB2IP, MYH8, CACNA1C, SORCS2,
PCLO, RAI1, CMTM1, HAS2, KCNH8, SLITRK5, OR5F1, LRRN2, RACGAP1, NEB, DRC8, B3GAT1, SNRNP200, PKD1L2, TMEM87A, RIOK1, CRACD, PPP2CB, LAMA5, RIPOR1, WSCD2, POLD3, KCNJ3, ABTB3, SLC39A12,
SEMA5A, OR2M2, IGFN1, ZNF516, RNF111, SSBP4, CDH6, ADAMTS7, MERTK, BLTP2, KPRP, EXOC2, CDH23, NXPH3, GDF9, COL3A1, KLHL42, EPS8L2, IFT122, TGM7, SLC4A4, GABRB3, MTUS2, EBF3, ATP8A1,
DEFB132, DDAH1, DDX43, COL4A2, IP6K1, TMEM205, WDR27, TUT4, ZFHX4, KIF26B, FOXF2, EIF2B3, NRBF2, ANGPTL2, CYB5R5, NRN1L, FCN1, HOXA1, DLGAP3, SLC35B4, MCM7, GLB1L, RFLNB, LHFPL4, CSF3,
COL4A1, DHX16, RBM45, GPR156, MUL1, TEX2, DPP9, RYR3, RSPO1, FBXL19, STRA6, PTPRF, TENM2, LTA, DCAF6, TBCD, ADGRF2P, CRMP1, PCDHB7, OR8U1, ANKRD62, CHEK1, CAMK4, LAMB2, ACADS,
POFUT2, SLC52A1, MAPK7, IL18RAP, F5, KCNJ12, KALRN, PLEKHG4, STOML3, FYRD1, SCRN1, UAP1L1, RBCK1, PRRC2C, ARHGAP45, MYO15A, CCDC39, CNTN6, ADAR, CSMD3, GFRA3, RP1L1, TP53INP1, PTPRN2, PTPN23,
ZAP70, ZNF792, UNC93A, MS4A6A, PPCS, CIB3, HERC1, ACOT7, DDR2, TLCD2, OXA1L, MS4A8, CHD8, ZNF667, FBXL2, TMF1, TRIM69, TRPM5, FTO, KLHL17, FA2H, ZNF714, TNNI3K, EIF4G1, PCDHAC1,
LMOD2, MINAR1, WNK3, XAF1, VCL, MUC5B, POMT1, PTPRZ1, ARFGAP1, AFDN, RFPL3, CENPC, STIM2, H2AC20, MLLT11, OR2L3, KIF5A, OR6N1, FAM117B, CCDC141, PCDHGC4, CNTN4, ARHGEF2, DNAI3, MGA,
BBS1, ZBTB21, PLA2R1, SPMAP2, CEP290, PAPPA2, MAP4K3, WIPI1, BDH2, TOGARAM1, ERO1B, FAM91A1, BTBD8, FIZ1, ASIC1, CAND1, MYH7, OR8I2, PDE4DIP, KIAA1217, TMEM132C, CHRM5, PRDM5, PCDHA10, PREX2,
OR2L13, SETX, CARMIL1, SCN8A, ZNF135, GRIN3B, ZNF304, WDR1, GIGYF1, UNC45B, OR14I1, SCN4A, ARHGAP17, ZNF331, TTC27, APOB, HHIP, AHCTF1, DENND4B, NAF1, KRT76, SPEG, XPO5, RPUSD1, SH2D2A,
NUP155, SYNPO2, APOF, HRNR, DOC2B, DGCR2, PRLR, LOXHD1, WDFY3, LYPD6B, ITPR2, NISCH, OR51H1, PRPF6, PHOX2A, CALCOCO1, CREM, SV2C, FAM50B, PKN2, CIAO2A, ACP3, KIF16B, EIF2B4, MRGPRD,
SLC7A8, UBE2O, MMP19, FCN2, ZNF443, CPLX3, PNPLA6, MYPN, KCNK17, OTOG, ACTC1, SIPA1L1, TRIM42, IL23R, ZFYVE26, TPCN1, KCNK2, SDR42E2, FAM135B, LITAF, CAPN5, OBSL1, HOXA3, CPAMD8, DNAH9,
TSEN2, DDX60, KLK1, CCDC144A, RABEPK, COPS2, TMEM161A, RNF213, CBY2, FCSK, CDH2, ASCC2, ZSCAN5B, DUOX1, HSPG2, PRCC, SHROOM3, CBLN2, CDH10, HEATR1, PCNX3, GPR146, PRKDC, L3MBTL4, PSG3,
CPAP, RANBP2, MKRN1, TOP1MT, PSMC6, RIMBP2, WARS2, AFF2, PRAM1, TRIM15, ADCY7, ECH1, KAT14, EIF3A, UNC79, NCOR2, GAB1, MGAM, VWDE, EFS, GRIK3, ARHGAP5, ANO7, KCTD19, AK5,
LRRC32, HELQ, SLC39A2, GCN1, KLHL28, NLRP1, SLC35G2, PLCH2, THAP12, FAM185A, TAS1R2, SPATA7, ZNF879, TRIM2, VPS13B, DLGAP1, ZNF695, MAPK9, FRYL, KLHL4, KCNN1, HNRNPCL1, PCBP4, C6, PPP4R1,
PSMG3, IKBKE, NDUFS8, NRN1, PTPRN, POM121L12, HELZ2, CUX2, USP13, CALCR, MKI67, PCCA, KIAA0319, SALL4, TMEM222, CTNNA3, KYAT3, OR2T12, CTR9, LRRC47, CAPN11, TMCO6, ANK3, KERA, CCDC62,
PKD1, OR2J2, ZNF354C, DDX50, CHST13, PROM1, CDK18, VIT, DYNC2H1, GOLGA4, ABCC11, ERCC6, MCAM, STXBP5, TEAD1, FAM90A1, FAT4, EPO, LRP4, SMPD4, RHOT1, ANTXR2, POTEC, EPHA6, AGBL2,
SLC26A10P, NAV3, BOD1L1, GPR17, PPP2R3A, LOC646870, COQ3, LRRC14B, CNGB1, OR9Q2, MROH2A, OR10C1, NOX1, SHC4, SLC6A15, ADGRD1, HACD1, GRM6, STK11, NAXE, IARS2, TRPM1, PTCH1, PHACTR2, PTX4,
ANKRD11, ERC1, RALGAPA2, ADGRB2, CNR1, COL16A1, VNN1, SMC4, OR5T2, ZNF85, ZBTB37, RFPL1, NUP133, TAP2, CHFR, E4F1, ANKMY1, NOTCH3, LRRK1, MYO16, UBR2, HBB, POP4, BMAL1, KIF1A,
ADGRE3, CYB5D1, FRG2C, ERLIN1, FZD7, SLFN11, MAPT, TOP2B, BMP2, ARAP3, RGS11, TJAP1, ATP2B4, CSHL1, GPR83, SYF2, NOC2L, MYO3B, MUC17, ELF3, TSHZ3, WSCD1, COL27A1, EXOC3, MYCBPAP,
MANBA, DOCK5, TAF2, SFTPC, FER1L6, MAGEA6, PRRT3, GAS7, DNAH11, PTCH2, DNAJB12, NLRP3, PAPPA, SYT7, AMDHD2, GALR1, MMP27, OR1S2, ABCA13, MYOM1, GSPT1, SPRED1, UBE3C, CILP2, SEC16B,
DACT2, TTLL8, ENOX1, GRID2, CD2, GLIS3, RIN3, ROCK1, SPAG6, SACK1B, GRSF1, TNS3, FAT1, TIMP3, CACNA2D3, SH3KBP1, WNT3A, EFCAB5, ADAM29, RPS27, GBP3, MIA3, ABLIM3, APEH, ZNF26,
POTEF, CYP11B2, MAP4K5, CYSLTR2, NUBP1, MAGEB16, ZRANB2, DEPTOR, FAM186B, STIL, CDHR2, DMD, H2BW1, ZNF273, SLC71A2, PHEX, USP24, APCDD1L, PROCA1, GUSB, DNAH17, APBA2, MYLK3, RUNX1T1, FHIP1A,
PCDHA3, SPEF2, STT3B, PTH1R, RYR2, GRIP1, COL14A1, MYBPC3, PTPRR, CDH12, MAP2K6, HNRNPA1L2, POM121, KIR3DL1, ROBO1, ADGRF3, MUC12, UVSSA, EIF2AK1, PCNX1, AKR1B10, NOSTRIN, ZNF598, XAB2, CTSH,
PRM2, NUDT16L1, CALM3, KRTAP4-3, CERS3, AIM2, NLRP4, CYP26B1, LILRA1, HCN4, TP53, RASAL3, SP7, DNER, MDN1, ADCY1, OR4S2, MBIP, TBX18, KRT4, SNRPN, SDR42E1, PCDHB3, PKHD1, POMT2,
NECAB1, PRRC2B, LZTR1, KRTAP13-2, SGPP1, NFKBIZ, MUC16, ZNF675, MACF1, RPF1, BTBD10, SCFD1, MYSM1, GSK3B, PTPN13, S100A16, L1TD1, TTC22, WNT7A, HLA-C, SCN3A, ROM1, FKBP2, ZNF121, EPB41L3,
EPB41L2, TFRC, EVC, SYTL3, FRG1, UBR5, FSCN1, SREBF1, ANKRD13A, ALMS1, VCAN, ATOH7, ZFYVE28, VAV1, PSMA4, SPIC, MATCAP1, SDK2, SACS, RBM46, ALDH1B1, PIGL, CD93, SF3B1, ITIH6,
ZC3H15, MYO1D, TXNDC16, PTEN, SSTR5, FLVCR2, MORC3, CHD2, BCO1, IRF2BPL, AADAC, CCNB1IP1, GXYLT2, ADAMTS9, LAMA2, VIRMA, CLDN24, VWCE, DCUN1D5, FGF14, TMPRSS9, ANKRD36, MLYCD, FUT8, CA10,
ACTL8, EHD1, OCSTAMP, USP44, TTN, SPAG5, OBSCN, HCN1, HAVCR1, CPT2, ABCA9, RAB40B, RAPGEF2, LRP1B, HLA-DOA, SLC25A48, ODAD1, TRHDE, PPFIBP1, TSC22D2, ADAM30, LILRB4, UBE2E2, JAML, KCNA5,
IDH3A, MST1R, MEI1, VPS54, RESP18, MSR1, FREM2, VPREB1, PPP3CA, OR2A2, OR5K3, BRCA2, MYH2, TM7SF2, MYLIP, PHKA1, IGSF9B, GRIN1, B3GNT3, CDCP1, DPY19L1, ARHGAP32, SLC9A5, CCDC66, MUC5AC,
AARS2, LIMA1, SLC25A52, COL6A3, PDE8A, ANK2, TRERF1, GFOD2, OPCML, SLC52A3, USP53, PCDHB10, PARL, SCTR, OVCH1, GRM2, TDRD9, POLE, OR11L1, EPRS1, MYO18B, CTNNA2, CES4A, ZSCAN1, RIMS2,
NOVA1, ZFYVE19, STARD7, PC, SF3B3, CGNL1, TMEM39A, RANBP3L, PCDH11X, PASK, OR52R1, OR4F15, COL11A2, PPP4R4, PRR23B, MAD2L1BP, CFHR3, GADD45G, CSTF2T, APLP1, CYP4F2, SP2, KLHL5, ZBTB10, ZNF7,
CRIPAK, NWD2, UGT1A1, MTA3, LCP2, CCDC85A, IL17REL, ARRDC4, CCDC125, ANKS1B, CCDC3, DOCK7, MMP17, CLPP, KIF27, DNAJC21, TTC24, SLC12A4, TRMU, SSH2, TGFBR2, COL26A1, GABBR2, PIEZO2, SCN5A,
HELB, MIB2, IFT70A, AIRE, TEX30, FMO5, CCDC110, ZNF267, KCTD16, TNFRSF21, MYH7B, RBMXL3, POU1F1, ZCCHC14, STK10, PSTPIP1, OTOA, SP4, IQGAP2, HLA-DRB1, SCD5, MC5R, DNAAF2, HP, FASN,
ANK1, NPC1L1, KIDINS220, STON2, MYO7A, LRTOMT, SMG7, TBC1D20, GRK6, MUC4, SUPT6H, PRAMEF11, DCHS1, TAF8, ARF4, DBH, OR1C1, EPAS1, MROH7, RBFA, SLC25A45, NOL9, APOBEC3A, ZNF112, SIRT4,
WRAP53, IGSF3, DNAH2, ADCY10, PRAMEF1, PIAS3, SQLE, VCX2, SUSD4, FNDC7, OR4C46, RGPD3, ZNF729, MROH2B, PKD1L1, FNTB, ARPC2, YRDC, PCDHGA3, LPIN1, GNAO1, ACCSL, HIC2, OSBPL3, HTR3E,
TMEM131, NIPAL3, SLC25A2, FCRL2, ZNF106, GATB, SEPTIN2, CCDC144BP, KIF2B, DNAH10, TSPAN13, TRPC1, NFASC, CD109, PCDHB4, SLC5A11, RELN, NAP1L2, ZNF594, CYLC1, SIK1, SEPTIN4, OR8H2, KLHL33, TIGD3,
HYDIN, RBM12B-AS1, ZFHX2, TBC1D25, SACK1H, OR51D1, PACS2, DRC10, RFWD3, GIMAP8, TPTE2, PSTPIP2, SOS2, VWA5B1, HCRTR2, CAPRIN1, RXFP2, LDLR, PADI3, SLC1A2, KIAA0586, DUS3L, ATP2A3, FGFRL1, UGT2B11,
ATP6V1B1, NBPF10, ATG2A, PDGFC, EFCAB7, KRT3, CDK5RAP1, TNXB, SNX16, LY9, ZNF676, BFSP1, LAMC1, IDH2, TMC2, SDR9C7, FBXW10, TRAM1L1, CLEC3A, COL4A4, KAT8, ST6GAL2, RNF149, ZNF521, DZIP1L,
SH3RF1, TRAF3IP3, SERPINB6, OR2G2, NID1, FOLH1, MDGA2, PLCE1, YTHDC1, PROS1, LRP1, OR10J3, PAH, SERPINA9, OR4Q3, PCDHGA1, FAT2, DNMT3B, SNX32, EMILIN2, CAPNS1, DAOA, CPOX, OR10Q1, GPBAR1,
RPGRIP1L, EDARADD, TNS1, SPTBN1, CEP162, NPHS1, CSMD2, OR4A5, COQ5, AOX1, PROX1, SYT15, GYS1, OR5D16, DEPDC7, CCDC15, TNR, VCX, DNAH8, AKNA, KRT6B, WDR7, WDR49, IL17RA, FARS2,
AHSG, H3C12, FLRT3, RAG1, ZFP28, STK39, CCDC9, SVEP1, ZNF93, ABCA12, PDE2A, H2AZP2, PFKFB3, ATAD2, MAP7D3, KRT26, OR10G6, LRFN5, ADGRV1, STYXL2, SLC12A8, HNF4G, IQSEC3, MYO1A, CACNB3,
DIP2B, CSNK2A2, FMR1NB, ADCY5, COL6A1, MUC19, AHNAK, MSH4, BMP4, FTSJ3, MTERF3, BSND, GAPDHS, EP300, MYBL1, ADCY6, STAB1, DNHD1, DAB1, PCYT1B, MIPEP, EEPD1, ACADVL, AMHR2, TBX5,
TNC, NOTCH4, ZYX, NDST4, CCT5, NPHP1, USP34, PITPNC1, FLG, NAALADL2, RPTN, CACNA1E, ZNF725P, SYCP3, SYCP2L, AK7, BTN1A1, LILRA5, BTAF1, PKP2, ATP6V1H, EFR3A, DNAH3, USP22, MTPN,
PIH1D1, PALM2AKAP2, NUMA1, TRPC7, NT5C1B, MX1, EVX2, MTOR, HOXC13, TMEM182, LZTS2, OR2W1, ZNF197, PAQR9, KNDC1, MAP7, CSF1R, TBX22, RLBP1, PRODH2, ZNF518B, PHF20L1, STRC, SIGLEC1, PZP,
GSDME, LRRK2, SORBS2, BTBD2, USP11, SCNN1B, GNPAT, VPS8, SLC9A4, CPNE2, COG1, NOL10, NUP160, RNF40, DOT1L, FRMPD3, PARP14, DPP4, TGFBR1, DPCD, SSC5D, NRXN1, IMMT, HSD3B1, DNAI1,
NCBP1, COL22A1, ACVR2B, DCAF8L1, PIAS2, ARHGAP33, SLTM, PIK3C3, PSD, NKTR, LIX1L, PDGFRA, IRS1, KHNYN, ASPM, ZNF496, LANCL3, RSPH10B, NPTX1, PRUNE2, KCNIP1, VSTM4, ASH1L, CNTNAP5, HPSE2,
KIAA2013, NEDD4, PACSIN3, XPNPEP2, TGM6, THNSL2, FAM120B, RIT2, ZP4, UBR7, LAMB3, OS9, PCDHB6, CCSER1, LRBA, NYAP2, CCDC40, CAMTA1, ZNF716, ACSS3, TEP1, IL27RA, LCTL, ACAN
